Compounds and their targets, Probes & Drugs
Organism: Homo sapiens

PD183109: ESRRB (biochemical pActivity 6.21); ESRRA (biochemical pActivity 7.28)
PD183185: ESRRB (biochemical pActivity 6.28); ESRRA (biochemical pActivity 7.66)
PD183099: ESRRB (biochemical pActivity 7.06); ESRRA (biochemical pActivity 8.48)
GSK4716: ESRRG (agonist; biochemical pActivity 5.7; cellular pActivity 5.97); UL48 (cellular pActivity 6.56)
PD226991: ESRRG (biochemical pActivity 5.8)
GSK4716: ESRRG (biochemical pActivity 5.89)
DY131: ESRRG (biochemical pActivity 6.89)
PD194529: ESRRG (stabiliser; covalent)
PD195314: ESRRG (stabiliser; covalent)
PD195360: ESRRG (stabiliser; covalent)
Propyl Acetate: EST (substrate; covalent)
PD194448: ESTA (inhibitor; covalent)
PD194573: ESTA (inhibitor; covalent)
PD193286: ESTF (inhibitor; covalent)
PD004369: ETHR (biochemical pActivity 6.3)
PD095950: ETHR (biochemical pActivity 6.4; cellular pActivity 7.22)
GI-570482: EXOS (biochemical pActivity 4.26)
MLS000544460: EYA2 (biochemical pActivity 5.09)
POZTINURAD: EYA3 (biochemical pActivity 4.38)
PD193057: EYA3 (biochemical pActivity 4.57); TTR (biochemical pActivity 5.62); SLC22A12 (biochemical pActivity 6.86; cellular pActivity 6.7)
BENZARONE: EYA3 (biochemical pActivity 4.77); SLC22A12 (biochemical pActivity 5.55)
UNC 2400: EZH1 (biochemical pActivity 4.21); EZH2 (biochemical pActivity 4.89)
PROTAC EZH2 Degrader-1: EZH1 (biochemical pActivity 6.75); EZH2 (cellular pActivity 8.57)
PF-06821497: EZH1 (biochemical pActivity 7.16); EZH2 (inhibitor; biochemical pActivity 10.0; cellular pActivity 8.4)
Lirametostat: EZH1 (biochemical pActivity 7.28); KCNH2 (biochemical pActivity 4.67); EZH2 (inhibitor; biochemical pActivity 8.7; cellular pActivity 7.5)
PMID28394193-Compound-49: EZH2 (biochemical pActivity 11.0)
PMID28394193-Compound-14: EZH2 (biochemical pActivity 4.66)
PD242679: EZH2 (biochemical pActivity 5.47)
PMID28394193-Compound-13: EZH2 (biochemical pActivity 5.7)
MS8815: EZH2 (biochemical pActivity 6.14; cellular pActivity 7.46); VHL (binding agent; biochemical pActivity 6.7); EZH1 (biochemical pActivity 8.07)
PMID28394193-Compound-40: EZH2 (biochemical pActivity 6.3)
YM458: EZH2 (biochemical pActivity 6.31; cellular pActivity 6.31); BRD4 (biochemical pActivity 7.47)
MS1943: EZH2 (biochemical pActivity 6.92)
DZNep: EZH2 (biochemical pActivity 7.1); AHCY (biochemical pActivity 8.5)
PD225485: EZH2 (biochemical pActivity 7.26)
AQB: EZH2 (biochemical pActivity 7.37)
PMID28394193-Compound-50: EZH2 (biochemical pActivity 7.48)
PMID28394193-Compound-28: EZH2 (biochemical pActivity 7.5)
PMID28394193-Compound-26: EZH2 (biochemical pActivity 7.55)
EZH2-IN-14: EZH2 (biochemical pActivity 7.72)
